HAP1 (Hap1p)
Saccharomyces cerevisiae, TFLink, small-scale evidence

Targets (31):
- HAP1 (Hap1p): chromatin immunoprecipitation array,chromatin immunoprecipitation assay,electrophoretic mobility shift assay,tag visualisation by enzyme assay [Yeastract]; PMID 15654089, 15343339, 17706600, 30073202, 24170807
- CIT1 (citrate (Si)-synthase CIT1): quantitative reverse transcription pcr [Yeastract]; PMID 28830930, 24170807
- FET4 (Fet4p): tag visualisation by enzyme assay [Yeastract]; PMID 12095998, 24170807
- ANB1 (translation elongation factor eIF-5A): chromatin immunoprecipitation array,chromatin immunoprecipitation assay,northern blot [Yeastract]; PMID 24170807, 15343339, 7768429, 30073202
- UBI4 (ubiquitin): tag visualisation by enzyme assay [Yeastract]; PMID 9037103, 24170807
- CYB2 (L-lactate dehydrogenase (cytochrome)): array technology,chromatin immunoprecipitation array,chromatin immunoprecipitation assay,northern blot,tag visualisation by enzyme assay [Yeastract]; PMID 12112237, 15343339, 30073202, 10972830, 24170807, 2046677
- QCR2 (ubiquinol--cytochrome-c reductase subunit 2): northern blot [Yeastract]; PMID 2167771, 24170807
- DLD1 (D-lactate dehydrogenase): chromatin immunoprecipitation array,chromatin immunoprecipitation assay,tag visualisation by enzyme assay [Yeastract]; PMID 24170807, 15343339, 10628845, 30073202
- HMG1 (hydroxymethylglutaryl-CoA reductase (NADPH) HMG1): array technology,array technology/partial DNA sequence identification by hybridization,chromatin immunoprecipitation array,chromatin immunoprecipitation assay,tag visualisation by enzyme assay [Yeastract]; PMID 12112237, 17785431, 15343339, 30073202, 24170807, 2685574
- ERG9 (bifunctional farnesyl-diphosphate farnesyltransferase/squalene synthase): chromatin immunoprecipitation array,chromatin immunoprecipitation assay,tag visualisation by enzyme assay [Yeastract]; PMID 24170807, 15343339, 10209263, 30073202
- SOD2 (superoxide dismutase SOD2): array technology/partial DNA sequence identification by hybridization,chromatin immunoprecipitation assay,tag visualisation by enzyme assay [Yeastract]; PMID 24170807, 9108135, 23810556, 30073202
- PRX1 (thioredoxin peroxidase PRX1): northern blot [Yeastract]; PMID 11827753, 24170807
- COX15 (Cox15p): chromatin immunoprecipitation array,chromatin immunoprecipitation assay,reverse transcription pcr [Yeastract]; PMID 24170807, 18953022, 15343339, 30073202
- ARE2 (sterol acyltransferase): array technology/partial DNA sequence identification by hybridization,chromatin immunoprecipitation array,chromatin immunoprecipitation assay,tag visualisation by enzyme assay,western blot [Yeastract]; PMID 17785431, 15343339, 30073202, 24170807, 11489845
- SDH1 (succinate dehydrogenase flavoprotein subunit SDH1): quantitative reverse transcription pcr [Yeastract]; PMID 28830930, 24170807
- MOT3 (Mot3p): array technology/partial DNA sequence identification by hybridization,chromatin immunoprecipitation array,chromatin immunoprecipitation assay,northern blot [Yeastract]; PMID 15343339, 30073202, 23810556, 24170807, 14530431
- CYC1 (cytochrome c isoform 1): array technology,array technology/partial DNA sequence identification by hybridization,chromatin immunoprecipitation array,chromatin immunoprecipitation assay,tag visualisation by enzyme assay,tag visualisation by luciferase assay,ultraviolet (uv) footprinting [Yeastract]; PMID 12112237, 28830930, 2509943, 17785431, 15343339, 30073202 and 4 more
- ELP4 (Elongator subunit ELP4): chromatin immunoprecipitation array,chromatin immunoprecipitation assay,electrophoretic mobility shift assay,tag visualisation by enzyme assay [Yeastract]; PMID 15654089, 15343339, 17706600, 30073202, 24170807
- ERG3 (C-5 sterol desaturase): array technology,chromatin immunoprecipitation assay,quantitative reverse transcription pcr [Yeastract]; PMID 29263028, 24170807, 11929514, 30073202
- ROX1 (Rox1p): array technology/partial DNA sequence identification by hybridization,chromatin immunoprecipitation array,chromatin immunoprecipitation assay,northern blot,tag visualisation by enzyme assay [Yeastract]; PMID 1579104, 1588959, 28830930, 8593679, 17785431, 15343339 and 3 more
- HMG2 (hydroxymethylglutaryl-CoA reductase (NADPH) HMG2): tag visualisation by enzyme assay [Yeastract]; PMID 2685574, 24170807
- HEM13 (coproporphyrinogen oxidase): array technology,array technology/partial DNA sequence identification by hybridization,enzymatic study,northern blot [Yeastract]; PMID 12112237, 1588959, 8593679, 23810556, 24170807, 1715975
- SOR1 (L-iditol 2-dehydrogenase SOR1): quantitative reverse transcription pcr [Yeastract]; PMID 28830930, 24170807
- SDL1 (pseudo): quantitative reverse transcription pcr [Yeastract]; PMID 28830930, 24170807
- ERG11 (sterol 14-demethylase): chromatin immunoprecipitation array,chromatin immunoprecipitation assay,quantitative reverse transcription pcr,tag visualisation by enzyme assay [Yeastract]; PMID 29263028, 15343339, 30073202, 1730736, 24170807
- YHB1 (flavohemoglobin): array technology,array technology/partial DNA sequence identification by hybridization,chromatin immunoprecipitation array,chromatin immunoprecipitation assay,northern blot [Yeastract]; PMID 12112237, 7896850, 17785431, 15343339, 30073202, 23810556 and 1 more
- HAP4 (transcription factor HAP4): chromatin immunoprecipitation assay,quantitative reverse transcription pcr [Yeastract]; PMID 24170807, 28830930, 30073202
- TSA2 (thioredoxin peroxidase TSA2): reverse transcription pcr [Yeastract]; PMID 12614847, 24170807
- CYC7 (cytochrome c isoform 2): array technology,array technology/partial DNA sequence identification by hybridization,chromatin immunoprecipitation array,chromatin immunoprecipitation assay,electrophoretic mobility shift assay,tag visualisation by enzyme assay [Yeastract]; PMID 12112237, 2509943, 17785431, 15343339, 30073202, 3030565 and 2 more
- CTT1 (catalase T): chromatin immunoprecipitation array,chromatin immunoprecipitation assay,northern blot,quantitative reverse transcription pcr [Yeastract]; PMID 29649251, 15343339, 2844525, 30073202, 24170807
- CYT1 (ubiquinol--cytochrome-c reductase catalytic subunit CYT1): array technology/partial DNA sequence identification by hybridization,chromatin immunoprecipitation array,chromatin immunoprecipitation assay,electrophoretic mobility shift assay,tag visualisation by enzyme assay [Yeastract]; PMID 1316998, 17785431, 15343339, 1656218, 30073202, 23810556 and 1 more
